# transcobalamin II deficiency

Organism: Rattus norvegicus
Source: Rat Genome Database disease ontology annotations
Evidence codes: ISO sequence orthology

A vitamin B12 deficiency that is characterized by a lack of vitamin B12 intestinal absorption resulting from a deficiency in the B12 transport protein TCII.

Genes annotated directly (1):
- Tcn2 (transcobalamin 2): ISO from OMIM; ISO from ClinVar PMID:12194912

Identifier: DOID:0050818
Synonyms: TC II deficiency; TCN2 deficiency
Parent terms: is a vitamin B12 deficiency
